Organism: Mus musculus
Source: Alliance of Genome Resources curated wild-type expression
Aspect: anatomical structure

Genes expressed here (2):
- Foxb1 (forkhead box B1): (TS28, RNA in situ) PMID:9878737
- Opn4 (opsin 4 (melanopsin)): (TS28, knock-in reporter) PMID:21418557

Structure: olivary pretectal nucleus
Identifier: EMAPA:37921
Parent terms: is a pretectal nucleus
